GO term: branching involved in blood vessel morphogenesis
Species: Xenopus laevis
Database: Gene Ontology annotations
Description: The process of coordinated growth and sprouting of blood vessels giving rise to the organized vascular system.
Identifier: GO:0001569
Parent terms: is a branching morphogenesis of an epithelial tube; part of angiogenesis
Aspect: biological process
Evidence codes: IMP mutant phenotype; ISS sequence or structural similarity

Genes annotated directly (2):
- aplnr.L (apelin receptor L homeolog): acts upstream of or within, IMP PMID:16750822
- aplnr.S (apelin receptor S homeolog): acts upstream of or within, ISS
